P granule
Xenopus tropicalis, Gene Ontology annotations

A small cytoplasmic, non-membranous RNA/protein complex aggregate in the primordial germ cells of many higher eukaryotes.

Identifier: GO:0043186
Parent terms: is a cytoplasmic ribonucleoprotein granule; part of germ plasm
Child terms with annotated genes: pi-body (3); piP-body (1)
Aspect: cellular component
Evidence codes: IBA biological aspect of ancestor; ISS sequence or structural similarity

Genes annotated directly (3):
- henmt1 (HEN methyltransferase 1): located in, ISS
- mael (maelstrom spermatogenic transposon silencer): located in, ISS | is active in, IBA
- piwil2 (piwi-like RNA-mediated gene silencing 2): located in, ISS

Genes annotated directly: is active in, IBA (12):
piwil4, ddx4, piwil3, tdrd6, tdrd7, mov10, ddx3x, snrpg, XB5951253, tdrd1, tdrkh, helz

Further genes annotated to more specific terms (2):
- asz1 (ankyrin repeat, SAM and basic leucine zipper domain containing 1)
- tdrd5 (tudor domain containing 5)
